Organism: Homo sapiens
Source: ChEA3, GTEx co-expression library
Content: the 300 genes whose expression follows the factor's most closely across GTEx samples

Co-expressed genes (300):
PRRT1, C20orf203, TMEM240, APBB1, B4GALNT1, CLIP3, NLGN2, PRRT2, CRTC1, STX1B, FBXO44, GDI1, IQSEC3, LZTS3, SPTBN4, TTC7B, PDZD4, SAMD14, ADD2, UBAP1L, CNKSR2, GPR162, ATP2B2, VAMP2, DNM1,
SYNGR1, C14orf132, KLC2, BSN, SLC12A5, STXBP1, KLC1, KCNA2, ADGRL1, PPP2R5B, MICU3, ACTL6B, CBX7, IGSF21, SYT3, TEF, TRIM9, RHBDL1, GPRASP1, GABBR1, CLSTN1, OPCML, PURG, PHYHIP, AGAP3,
PELI3, IQSEC2, YPEL4, ADGRB3, ANK2, ICA1L, MAPT, CDH10, RNF112, B4GALNT4, TRIM46, MAPK8IP2, GARNL3, KIAA0513, TMEM151B, PAK5, AMER3, KCNJ9, APBA2, REEP2, ATP6V1G2, CNRIP1, CALM1, CA11, FAM131B,
AGAP2, PCNX2, UNC5A, CEND1, SV2A, ELAVL3, CAMTA2, DTX3, CACNG2, CACNB3, SRGAP3, KCNT1, SALL2, CNTNAP1, BEND6, PWAR6, FAM171A2, SCN2B, HTR5A, NRXN2, SH3GL2, NTM, ZC3H12B, RIPPLY2, SNAP91,
ATP2B3, CAMK2B, CLVS2, TTBK1, SLC8A2, GDAP1L1, PDZD7, ENO2, KCNQ2, ZNF540, GABRB2, NOVA1, RIMS1, MAGEE2, SPTAN1, FAM241B, STXBP5L, SCAMP5, CACNA1B, DLG4, CELF4, KCTD8, CPLX2, RTN1, BEGAIN,
CDH22, ADCY1, GRIA4, GOLGA7B, SRRM4, ARHGAP44, JPH4, GALNT9, STMN3, AP3B2, CACNG7, AJM1, KCNA1, SEPTIN3, BRSK1, MAPK8IP3, GRIN1, SV2B, GRIK2, CAMTA1, ADAM22, CA10, APC2, GNB5, GPRASP3,
TMEM59L, BRINP1, KRT222, RBFOX3, DPP6, RASGRF1, TRIM3, CRMP1, RIT2, FAM66C, PPM1H, SLC45A1, LINC00641, RTN4R, ZNF25, CLASP2, ATP6V0A1, SNCB, MYO5A, GPR137C, BTBD8, TMEM25, CROCCP3, FRRS1L, ARK2C,
ABCG4, MAPK11, RUFY2, CORO2B, KNDC1, AMIGO1, NDRG3, EID2B, ANKRD13B, PRR36, DOCK3, RNF215, ADAM11, FBXO41, NDST3, DNM3, AAK1, RGS7, HTR5A-AS1, SNAP25, GABRD, SLC6A7, TCEA2, NEUROD2, NRXN1,
DGCR5, GRIPAP1, CCSAP, NUDCD3, KIF3C, IGSF8, ST8SIA1, SLC35F3, CPLX1, FGF17, CADM3, NMNAT2, GPR158, MAPK9, PVALEF, CPT1C, PTPRR, UNC80, TTC9B, RPH3A, L1CAM, RUNDC3A, PACSIN1, SCN2A, CACNB4,
HPCAL4, LHFPL4, CERS5, DIRAS2, NRXN3, MYT1L, ZNF517, LINC01963, GABRA1, PHEX-AS1, RALYL, DENND6B, MAGEE1, NAP1L2, RPS6KL1, CASKIN1, CELF5, RGS11, TMEM132E, MAP3K12, SVOP, FAIM2, NYAP1, SNAP25-AS1, SPOCK2,
FRS3, DLGAP1, MIR124-2HG, HACE1, GNG3, UNC13A, IGLON5, KCNC1, LINC01750, SYN1, SERGEF, LINC01284, DISP2, NOS1AP, ZNF582-DT, FAM131A, PCLO, ZIM2-AS1, ACAP3, LRRC4B, FAM168A, GRIA2, FSD1, CLSTN3, ASIC1,
MGAT3, KLHL22, SRRM3, KIAA0408, KCND2, ATP6V0E2, KIFC2, KIF5C, RAB3A, GPM6A, ZNF781, UNC13C, SEZ6, PRNP, PAX6, NBEA, GRM1, GALNT13, LINC01772, MAST1, DUSP8, SCRN1, CNTN1, AMPH, CALN1

Transcription factor: POU6F1 (POU class 6 homeobox 1)
